Gene list: Human adenovirus 7d2 maturation protein IVA2 (gene: IVa2)
Species: Homo sapiens
Database: Enrichr library Virus-Host PPI P-HIPSTer 2020
Set type: human proteins that interact, or are predicted to interact, with a virus or viral protein
Resource: http://phipster.org/

Genes (61):
- ABCA3 (ATP binding cassette subfamily A member 3)
- SRC (SRC proto-oncogene, non-receptor tyrosine kinase)
- VCP (valosin containing protein)
- ABCC8 (ATP binding cassette subfamily C member 8)
- SUMO2 (small ubiquitin like modifier 2)
- EZR (ezrin)
- ABCG4 (ATP binding cassette subfamily G member 4)
- RAD23B (RAD23 nucleotide excision repair protein B)
- ABCB1 (ATP binding cassette subfamily B member 1)
- PSMD4 (proteasome 26S subunit ubiquitin receptor, non-ATPase 4)
- CFTR (CF transmembrane conductance regulator)
- UBC (ubiquitin C)
- NEDD8 (NEDD8 ubiquitin like modifier)
- ABCB8 (ATP binding cassette subfamily B member 8)
- UBB (ubiquitin B)
- CDK2 (cyclin dependent kinase 2)
- MSN (moesin)
- GRB2 (growth factor receptor bound protein 2)
- CSNK2A1 (casein kinase 2 alpha 1)
- TAP1 (transporter 1, ATP binding cassette subfamily B member)
- TK1 (thymidine kinase 1)
- ABCC1 (ATP binding cassette subfamily C member 1 (ABCC1 blood group))
- UBD (ubiquitin like modifier D)
- ABCB11 (ATP binding cassette subfamily B member 11)
- ABCG8 (ATP binding cassette subfamily G member 8)
- ABCC6 (ATP binding cassette subfamily C member 6)
- ABCC11 (ATP binding cassette subfamily C member 11)
- BRCA1 (BRCA1 DNA repair associated)
- TRIM28 (tripartite motif containing 28)
- ABCC12 (ATP binding cassette subfamily C member 12)
- ABCA1 (ATP binding cassette subfamily A member 1)
- ABCB9 (ATP binding cassette subfamily B member 9)
- ABCA7 (ATP binding cassette subfamily A member 7)
- ABCC9 (ATP binding cassette subfamily C member 9)
- ABCE1 (ATP binding cassette subfamily E member 1)
- ABCA6 (ATP binding cassette subfamily A member 6)
- HSPA5 (heat shock protein family A (Hsp70) member 5)
- STAT1 (signal transducer and activator of transcription 1)
- CTNNB1 (catenin beta 1)
- TERF2 (telomeric repeat binding factor 2)
- ABCB4 (ATP binding cassette subfamily B member 4)
- ELAVL1 (ELAV like RNA binding protein 1)
- FN1 (fibronectin 1)
- STAT3 (signal transducer and activator of transcription 3)
- ABCA10 (ATP binding cassette subfamily A member 10)
- ABCC10 (ATP binding cassette subfamily C member 10)
- ABCB5 (ATP binding cassette subfamily B member 5)
- ABCA8 (ATP binding cassette subfamily A member 8)
- ABCB10 (ATP binding cassette subfamily B member 10)
- SUMO1 (small ubiquitin like modifier 1)
- ABCD2 (ATP binding cassette subfamily D member 2)
- HSPA4 (heat shock protein family A (Hsp70) member 4)
- ABCC5 (ATP binding cassette subfamily C member 5)
- ABCC3 (ATP binding cassette subfamily C member 3)
- OPA1 (OPA1 mitochondrial dynamin like GTPase)
- ATM (ATM serine/threonine kinase)
- EGFR (epidermal growth factor receptor)
- ESR1 (estrogen receptor 1)
- CHTF18 (chromosome transmission fidelity factor 18)
- ABCA9 (ATP binding cassette subfamily A member 9)
- TAP2 (transporter 2, ATP binding cassette subfamily B member)
